embryonic hemopoiesis
Sus scrofa, Gene Ontology annotations

The stages of blood cell formation that take place within the embryo.

Identifier: GO:0035162
Synonyms: embryonic haematopoiesis; embryonic haemopoiesis; embryonic hematopoiesis
Parent terms: is a hemopoiesis; is a embryonic organ development
Aspect: biological process
Evidence codes: IBA biological aspect of ancestor; IEA electronic annotation; ISS sequence or structural similarity

Genes annotated directly (2):
- KIT (KIT proto-oncogene, receptor tyrosine kinase): involved in, ISS
- LMO2 (LIM domain only 2): involved in, IBA

Genes annotated directly: involved in, IEA (8):
ATF4, BLOC1S2, FLT3LG, KDR, KITLG, KMT2A, TAL1, ZFPM1
